Gene group: Peptidylprolyl isomerases
Species: Homo sapiens
Database: HGNC gene groups
Description: Prolyl isomerase (also known as peptidylprolyl isomerase or PPIase ) is an enzyme ( EC 5.2.1.8 ) found in both prokaryotes and eukaryotes that interconverts the cis and trans isomers of peptide bonds with the amino acid proline. Proline has an unusually conformationally restrained peptide bond due to its cyclic structure with its side chain bonded to its secondary amine nitrogen. Most amino acids have a strong energetic preference for the trans peptide bond conformation due to steric hindrance, but proline's unusual structure stabilizes the cis form so that both isomers are populated under biologically relevant conditions. Proteins with prolyl isomerase activity include cyclophilin, FKBPs, and parvulin, although larger proteins can also contain prolyl isomerase domains.
Identifier: HGNC group 922
Child terms with annotated genes: Parvulins (PIN) (2); Immunophilins (37)

Parvulins (PIN) (2):
- PIN1 (peptidylprolyl cis/trans isomerase, NIMA-interacting 1)
- PIN4 (peptidylprolyl cis/trans isomerase, NIMA-interacting 4)

Immunophilins (37):
PPIF PPID FKBP14 FKBP6 PPIL2 RANBP2 PPIG FKBP2 AIPL1 FKBP10 CWC27 FKBP11 PPWD1 PPIE FKBP7 FKBP1B NKTR PTPA PPIL3 LRR1 FKBP15 PPIL6 PPIC FKBP8 FKBP4
PPIB PPIL1 FKBP9 FKBP5 PPIL4 FKBP1A FKBPL FKBP1C PPIH PPIA AIP FKBP3
